Set: ribosomal subunit export from nucleus (GO:0000054)
Species: Caenorhabditis elegans
Database: WormEnrichr library Coexpression Predicted GO Biological Process 2018
Set type: genes predicted for the term from their co-expression with genes already linked to it

Genes (155):
acin-1, agt-1, apc-11, arch-1, arl-5, asna-1, B0336.13, baf-1, bud-31, byn-1, C11D2.7, C16A3.6, C25G4.2, C43E11.9, C47G2.3, cap-2, cdl-1, cec-7, cir-1, coq-4, cox-17, cpf-2, crn-1, csc-1, csn-5,
cyl-1, cyn-12, cyn-13, dao-5, ddx-17, djr-1.1, dkc-1, dpy-30, dxbp-1, E02H1.1, eif-2beta, eif-2gamma, eif-6, elpc-4, eme-1, emg-1, emr-1, exos-7, exos-9, F10E7.5, F22B5.10, F29A7.6, F33H2.3, F35H10.5, F44E2.6,
F49C12.11, F52C12.6, F53E10.6, fndc-1, frg-1, garr-1, gldi-1, ham-3, hars-1, hda-3, hel-1, his-72, hpl-2, htip-2, ife-1, ife-2, kbp-2, kin-10, lin-37, lin-52, lin-65, lmtr-2, lpd-6, lpd-7, lsm-1,
lsm-4, lsm-5, lsm-6, mag-1, mat-3, mcm-10, mdf-2, mis-12, mog-2, mrpl-13, mrps-11, mtr-4, nobh-1, nog-1, npp-18, nst-1, pfd-5, pmlr-1, popl-4, pqbp-1.1, pro-1, pro-2, prp-31, puf-12, pus-1,
R12E2.13, rbm-22, repo-1, riok-2, rnp-3, rnp-4, rnp-5, rpa-2, rpb-7, rpb-9, rrsr-1, rsl-24D1, rsp-2, rsp-4, rsp-5, rsp-6, rsp-7, sap-49, sftb-2, sftb-6, skp-1, smo-1, snfc-5, snr-2, snr-3,
snr-4, snr-5, snr-6, snrp-3, snu-13, spt-4, swan-1, syp-1, syx-4, T19H12.2, T20B12.7, tac-1, tag-151, tdp-1, tin-10, tipn-1, tomm-20, tsen-2, tut-1, ubc-14, ubc-16, ubh-3, utp-11, vps-2, W09C5.1,
Y48A6B.3, Y53F4B.14, Y61A9LA.10, ZK1127.5, znf-622
